# 18277965-Table4b

Organism: Homo sapiens
Source: Harmonizome dataset GeneSigDB Published Gene Signatures
Set type: PubMedID
Association: gene-PubMedID associations by PubMedID of publication reporting gene signature
Measurement: association by data aggregation

Genes (242):
CNOT12, DUSP8, STIM1, AKAP3, SLC2A14, SERPING1, RNF141, SLC22A8, ZNF214, CD4, C3AR1, PEX5, GUCY2C, TIMM10B, FADS1, C1RL, IFITM3, PRR4, MS4A5, USH1C, LSP1, FBXL14, CALCA, NUCB2, SCUBE2,
CALCB, RAD51AP1, SYT7, CHRNA10, SOX6, ILK, PPFIBP2, TSG101, CD9, EMP1, PDE3B, PARVA, CDKN1B, KCNA5, MYOD1, FOXM1, LTBR, FABP5, SAA2, UBQLN3, VWF, LDHA, CHRM1, MFAP5, C1S,
TRIM6, STK33, BCL2L14, SLC6A13, HRAS, CHD4, RPL27A, KLRD1, KCNQ1DN, CD6, USP47, KLRB1, TUB, TALDO1, FADS2, FEN1, DTX4, GSG1, SCGB2A1, DYRK4, NRIP3, ZNF143, SLC15A3, TEAD4, RAB3IL1,
TNFRSF1A, SCNN1A, TEAD1, TAF6L, ZNF384, DEAF1, SLC6A12, SLC25A22, APOBEC1, TCN1, ENO2, GDF3, CLSTN3, DUSP16, MS4A6A, PNPLA2, GLYAT, NXF1, IRAG1, LPXN, KCNA1, OLR1, UBE2L6, M6PR, CD151,
TPH1, BET1L, NDUFA9, PTMS, CREBL2, TH, MS4A1, PSMD13, CCKBR, EPS8L2, HPX, ROM1, TOLLIP, CIMAP1A, PKP3, ZDHHC13, APBB1, MS4A2, PSMA1, USP5, TRIM3, KCNC1, DDB1, IGF2, MUC6,
CD5, SCGB1A1, ZNF195, PHLDA2, ZDHHC5, LMO1, GRIN2B, TNNI2, MLF2, CD69, CACNA1C, KLRG1, DKK3, OSBP, KLRC1, PIK3C2A, PRH1, IRF7, MUC5B, EIF4G2, MS4A4A, RBP5, WEE1, CTNND1, TSSC4,
RAD52, TULP3, FERRY3, PTH, LRP6, ARFIP2, SLC6A5, GTF2H1, PLEKHA7, CDCA3, ATF7IP, PIDD1, ACRBP, INCENP, PGA5, TNNT3, SMPD1, LDHC, MRPL17, FOXJ2, TRIM22, HPS5, TAF10, RPS27, SSRP1,
SLC43A3, MED19, RRM1, VAMP1, HBE1, NUP98, IFITM2, GPR19, HTATIP2, BMAL1, YPEL4, GABARAPL1, NAV2, CARS1, CDKN1C, SLC43A1, FKBP4, AP2A2, SLC67A1, PTPN6, DENND2B, EEF1G, PZP, SCGB2A2, SAA4,
OSBPL5, DCHS1, SLC3A2, TAS2R14, MS4A6E, DCP1B, MRPL16, WNT5B, MRPL23, P3H3, PHC1, ETV6, HEBP1, NINJ2, PLAAT4, BORCS5, ADM, CCND2, NELL1, IFITM1, A2M, CAVIN3, MS4A8, CSRP3, SLC22A6,
INS, SAA1, BSCL2, TRIM66, H19, PRG2, CD163, ABCC8, B3GAT3, MS4A7, SLC22A9, GNB3, SLC2A3, AICDA, ASRGL1, AMPD3, CTSD

Study: PMID:18277965
Link: http://genesigdb.org/genesigdb/signaturedetail.jsp?signatureId=18277965-Table4b
